microRNA set: regulation of inositol 145-trisphosphate-sensitive calcium-release channel activity
Species: Mus musculus
Database: miEAA, miRPathDB GO Biological process mature

microRNAs (1):
mmu-miR-16-5p
